# OSR2 (odd-skipped related transciption factor 2)

Organism: Homo sapiens
Source: ChEA3 tissue library, pancreas
Content: genes co-expressed with the factor in samples of this tissue

Co-expressed genes (300):
ZIC2, PLK1, NCAPH, TRIP13, DLX2, ZIC5, CDCA4, SLC35F2, KIF22, SPAG5, MCM4, ESPL1, TYMS, MELK, MTHFD1, GTSE1, RACGAP1, TK1, KIF23, OTX1, CDC45, CENPI, DTL, CDCA7L, PA2G4,
E2F8, HASPIN, SHCBP1, CCNF, HOXB7, TEDC2, TRAIP, TPX2, ATIC, CDC20, BIRC5, RAD51, PLK4, RNASEH2A, SIGMAR1, KIF4A, GRHPR, MRPL12, LMNB2, KIF2C, KIF24, RUVBL2, PRMT5, KIFC1, RRS1,
CDCA5, E2F1, EME1, FAM53A, GBX2, ATAD2, NUP85, TACC3, RP11-381E24.4, DSCC1, RAD54L, ORC1, CENPO, AURKA, CCNA2, AFAP1, NCAPD3, DNAAF5, AUNIP, PCOLCE2, POLA2, MCM2, TUBG1, ANLN, CKAP2L,
IPO4, GINS1, ACOT7, BUB1B, MCIDAS, NSUN2, NDC80, PKMYT1, NCAPG, CDCA7, CDCA8, MYBL2, KIF20A, ERFE, DSN1, TROAP, TIMELESS, ADISSP, U2AF2, SACK1D, DDIAS, UHRF1, NCAPD2, ECT2, ERCC6L,
E2F7, ALYREF, DLX1, SPDL1, CIT, CABYR, MCM5, PHF19, SMC2, BCL2L12, EXO1, MCM10, HJURP, NCAPG2, BUB1, RNF26, UCK2, RUVBL1, CHEK1, AURKB, ADORA2B, NEMP1, CDC25A, MRPL37, DEPDC1,
TRERF1, DNMT1, SLC7A5P1, FANCI, PXN, CSTF2, FOXM1, SMC4, HROB, CDT1, PRC1, IRAK1, NACC1, ZWINT, CCNE1, CTPS1, TMEM185B, DNAJA3, LRFN1, KIF11, MYBBP1A, APEX2, BNIP3P11, FBXO5, RAD54B,
TEAD4, FANCG, NUSAP1, GRWD1, FAM86JP, CENPM, NOC2L, WDR4, KIF18B, RUMY1, YDJC, DHFR, CDC7, AC083899.3, NACC2, PFAS, SBK3, EIF4G1, MCM7, KIF18A, CCT5, FSCN1, C11orf68, NLE1, CDC6,
FASTKD4, SUV39H1, TWNK, ARHGAP11A, CDC25B, SARS2, CIP2A, NETO2, MCM3, UBE2C, WDR62, H2AX, AIMP2, ARHGAP29, ARMC7, MRGBP, BRME1, GNG13, SGO1, CENPA, GNL3LP1, USP39, TICRR, TSSK5P, POC1A,
DPH2, GSS, DLK2, CSPG5, ETV5, AHCY, SPC24, POLQ, DTYMK, GEMIN4, GEN1, CRIM1, INCENP, DADB-127H9.10, ATAD3A, TLCD1, FARSA, ARMC6, HSF2BP, LLNLR-304A6.2, PRKDC, LBX2, POGLUT3, PPRC1, TCOF1,
ERAL1, TUBB4B, FJX1, ZWILCH, KCNJ5-AS1, MGME1, CDK1, C19orf48P, PAICS, MSH2, MCM6, PTPN14, PIMREG, ENTREP3, RDM1, TOP2A, RP11-145E5.5, MCM8, KPNB1, CEP72, PSRC1, BYSL, IMP4, CKAP2, SRM,
DHX37, RUMY4, MTFR2, RBM14, DAMA-236L13.20, UBE2T, SGO2, MCTS2, VARS1, ZNF488, LRRC46, PTBP1, SLFNL1, RPUSD4, MAP3K14, POLE, CDCA3, CAD, WDR75, SIX1, KCTD5, TUFM, DKC1, TUBB8P1, ZNF887P,
CD109, TOMM40, EPOP, TTK, FEN1, DLX4, FANCE, DDX56, SNX18P7, PPP2R5D, CCNE2, PPAT, WDHD1, MKI67, ORAI1, DLGAP5, PYCR1, RUMY2, KNL1, DIAPH3, NF2, RP11-686D22.3, HYLS1, RFC2, PCNA
